Organism: Nakaseomyces glabratus CBS 138
Source: Candida Genome Database phenotype annotations

Genes whose perturbation gives this phenotype (1):
- ICL1 (isocitrate lyase 1): null, haploid, classical genetics PMID:30808979

Phenotype: utilization of carbon source: decreased (oleic acid)
Parent terms: is a utilization of carbon source: decreased
